Gene set: gland development (GO:0048732)
Species: Danio rerio
Database: FishEnrichr library GO Biological Process 2018
Set type: genes annotated to a Gene Ontology biological process

Genes (51):
- hdac3 (histone deacetylase 3)
- adcyap1a (adenylate cyclase activating polypeptide 1a)
- a2m2e (alpha-2-macroglobulin 2, member e)
- tbx16 (T-box transcription factor 16)
- zfyve9b (zinc finger, FYVE domain containing 9b)
- fgf8a (fibroblast growth factor 8a)
- sox2 (SRY-box transcription factor 2)
- adcyap1b (adenylate cyclase activating polypeptide 1b)
- leg1
- dio3b (iodothyronine deiodinase 3b)
- zfyve9a (zinc finger, FYVE domain containing 9a)
- med24 (mediator complex subunit 24)
- sec31a (SEC31 homolog A, COPII coat complex component)
- dkk2 (dickkopf WNT signaling pathway inhibitor 2)
- ppdpfa (pancreatic progenitor cell differentiation and proliferation factor a)
- wnt2 (wingless-type MMTV integration site family member 2)
- cdx1b (caudal type homeobox 1 b)
- rarga (retinoic acid receptor gamma a)
- sbds (SBDS ribosome maturation factor)
- pax2a (paired box 2a)
- ptgs1 (prostaglandin-endoperoxide synthase 1)
- noto (notochord homeobox)
- klf17 (KLF transcription factor 17)
- med12 (mediator complex subunit 12)
- notch1a (notch receptor 1a)
- rpl3 (ribosomal protein L3)
- nup54 (nucleoporin 54)
- ppdpfb (pancreatic progenitor cell differentiation and proliferation factor b)
- rbp4 (retinol binding protein 4, plasma)
- fhl1b (four and a half LIM domains 1b)
- fgf24 (fibroblast growth factor 24)
- hand2 (heart and neural crest derivatives expressed 2)
- rargb (retinoic acid receptor, gamma b)
- fn1a (fibronectin 1a)
- mpi (mannose phosphate isomerase)
- fgf3 (fibroblast growth factor 3)
- trpm7 (transient receptor potential cation channel, subfamily M, member 7)
- rag2 (recombination activating gene 2)
- kdrl (kinase insert domain receptor like)
- dnmt1 (DNA methyltransferase 1)
- hoxc8a (homeobox C8a)
- wt1a (WT1 transcription factor a)
- slc2a2 (solute carrier family 2 member 2)
- pes1 (pescadillo ribosomal biogenesis factor 1)
- bcl2l1 (BCL2 like 1)
- ddx46 (DEAD-box helicase 46)
- ptger4a (prostaglandin E receptor 4 (subtype EP4) a)
- apc (APC regulator of WNT signaling pathway)
- hdac1 (histone deacetylase 1)
- wnt2bb (wingless-type MMTV integration site family, member 2Bb)
- isl1a (ISL LIM homeobox 1a)
